NAALADL1 (Homo sapiens): relations recorded in curated interaction databases

NAALADL1 interacts with CHD3 (HPRD) [PMID 16169070]; H1-2 (IntAct/BioGRID) [PMID 30021884]; H1-5 (IntAct/BioGRID) [PMID 30021884]; PFN2 (HPRD) [PMID 16169070]; SYNCRIP (HPRD) [PMID 9847309]; TMEM43 (BioGRID) [PMID 33961781]; TRA2B (HPRD) [PMID 16169070]; VIM (HPRD) [PMID 16169070].